Gene set: positive regulation of apoptotic process (GO:0043065)
Species: Caenorhabditis elegans
Database: WormEnrichr library GO Biological Process 2018
Set type: genes annotated to a Gene Ontology biological process

Genes (43):
- daf-16 (Forkhead box protein O)
- Y113G7B.15 (Pept_C1 domain-containing protein)
- ced-1 (Cell death abnormality protein 1)
- ced-6 (Cell death protein 6)
- csp-2 (Putative inactive caspase subunit p14)
- ced-7 (ABC transporter ced-7;ABC transporter domain-containing protein)
- C32B5.7 (Peptidase C1A papain C-terminal domain-containing protein)
- rps-3 (Small ribosomal subunit protein uS3)
- ced-3 (Cell death protein 3 subunit p17)
- tag-329 (Cysteine proteinase)
- csp-1 (Caspase A subunit p16)
- ant-1.1 (ADP/ATP translocase)
- toe-2 (Target of ERK kinase mpk-1)
- wts-1 (Serine/threonine-protein kinase WARTS homolog)
- cbp-1 (Protein cbp-1)
- Y39B6A.34 (APOPT family protein Y39B6A.34, mitochondrial;COA8 family protein Y39B6A.34, mitochondrial)
- ned-8 (Ubiquitin-like protein NEDD8)
- cul-1 (Cullin-1)
- skr-1 (Skp1-related protein)
- pal-1 (Homeobox protein pal-1)
- egl-1 (Programmed cell death activator egl-1)
- sptf-3 (Specificity protein transcription factor 3)
- R09F10.1 (Papain family cysteine protease)
- Y71H2AM.25 (Peptidase C1A papain C-terminal domain-containing protein)
- dre-1 (F-box domain-containing protein;F-box protein dre-1)
- Y51A2D.8 (Cysteine proteinase)
- cpl-1 (Cathepsin L-like)
- tra-1 (Sex-determining transformer protein 1)
- unc-3 (Transcription factor unc-3)
- fem-2 (Protein phosphatase fem-2)
- cyc-2.1 (Cytochrome c 2.1)
- K02E7.10 (Peptidase C1A papain C-terminal domain-containing protein)
- csp-3 (Non-catalytic caspase homolog csp-3)
- Y71H2AR.2 (Peptidase C1A papain C-terminal domain-containing protein)
- C32B5.13 (Peptidase C1A papain C-terminal domain-containing protein)
- eel-1 (HECT-type E3 ubiquitin transferase)
- pig-1 (Maternal embryonic leucine zipper kinase)
- cyc-2.2 (putative cytochrome c 2.2)
- eif-3.K (Eukaryotic translation initiation factor 3 subunit K)
- ced-13 (uncharacterized protein)
- Y51A2D.1 (Pept_C1 domain-containing protein)
- ced-4 (Cell death protein 4)
- R07E3.1 (Papain family cysteine protease;Pept_C1 domain-containing protein)
